Flattened epiphysis
Homo sapiens, Human Phenotype Ontology gene annotations

Abnormal flatness (decreased height) of epiphyses.

Identifier: HP:0003071
Synonyms: Flat end part of bone; Flat epiphyses
Parent terms: is a Abnormal epiphysis morphology
Child terms with annotated genes: Flattened humeral epiphyses (1); Flattened radial epiphyses (1); Flattened knee epiphyses (1); Flattened, squared-off epiphyses of tubular bones (1); Flattened femoral epiphysis (13)

Genes with this phenotype in their diseases (17):
- AIFM1 (apoptosis inducing factor mitochondria associated 1): spondyloepimetaphyseal dysplasia, Bieganski type (OMIM:300232, 20/20)
- CANT1 (calcium activated nucleotidase 1): Desbuquois dysplasia 1 (OMIM:251450)
- CCN6 (cellular communication network factor 6): progressive pseudorheumatoid arthropathy of childhood (OMIM:208230)
- CHST3 (carbohydrate sulfotransferase 3): spondyloepiphyseal dysplasia with congenital joint dislocations (OMIM:143095)
- COL2A1 (collagen type II alpha 1 chain): spondyloepiphyseal dysplasia congenita (OMIM:183900); Spondyloperipheral dysplasia-short ulna syndrome (ORPHA:1856, frequent)
- COL9A2 (collagen type IX alpha 2 chain): epiphyseal dysplasia, multiple, 2 (OMIM:600204)
- EIF2AK3 (eukaryotic translation initiation factor 2 alpha kinase 3): Wolcott-Rallison syndrome (OMIM:226980)
- IFT122 (intraflagellar transport 122): cranioectodermal dysplasia 1 (OMIM:218330)
- IFT140 (intraflagellar transport 140): Cranioectodermal dysplasia 5 (OMIM:621180, 2/2)
- KIF22 (kinesin family member 22): spondyloepimetaphyseal dysplasia with multiple dislocations (OMIM:603546)
- KIF7 (kinesin family member 7): Macrocephaly with Multiple Epiphyseal Dysplasia and Distinctive Facies (OMIM:607131, 5/5)
- MMP13 (matrix metallopeptidase 13): spondyloepimetaphyseal dysplasia, Missouri type (OMIM:602111); Spondyloepimetaphyseal dysplasia, Missouri type (ORPHA:93356, frequent)
- PTH1R (parathyroid hormone 1 receptor): Eiken syndrome (OMIM:600002, 1/1)
- RAB33B (RAB33B, member RAS oncogene family): Smith-McCort dysplasia 2 (OMIM:615222, 1/1)
- SLC10A7 (solute carrier family 10 member 7): short stature, amelogenesis imperfecta, and skeletal dysplasia with scoliosis (OMIM:618363)
- SLC26A2 (solute carrier family 26 member 2): diastrophic dysplasia (OMIM:222600); Multiple epiphyseal dysplasia type 4 (ORPHA:93307, frequent)
- SLC39A13 (solute carrier family 39 member 13): SLC39A13-related spondylodysplastic Ehlers-Danlos syndrome (ORPHA:157965, frequent); Ehlers-Danlos syndrome, spondylodysplastic type, 3 (OMIM:612350)

Further genes annotated to more specific terms (8):
ACAN, COL9A1, GNPTG, TBX4, TONSL, TRPS1, TRPV4, UFSP2
